Set: chrna2
Organism: Homo sapiens
Source: Harmonizome dataset GeneRIF Biological Term Annotations
Set type: biological term
Association: gene-biological term associations from literature-supported statements describing functions of genes
Measurement: association by literature curation
cholinergic receptor, nicotinic, alpha 2 (neuronal). Nicotinic acetylcholine receptors (nAChRs) are ligand-gated ion channels formed by a pentameric arrangement of alpha and beta subunits to create distinct muscle and neuronal receptors. Neuronal receptors are found throughout the peripheral and central nervous system where they are involved in fast synaptic transmission. This gene encodes an alpha subunit that is widely expressed in the brain. The proposed structure for nAChR subunits is a conserved N-terminal extracellular domain followed by three conserved transmembrane domains, a variable cytoplasmic loop, a fourth conserved transmembrane domain, and a short C-terminal extracellular region. Mutations in this gene cause autosomal dominant nocturnal frontal lobe epilepsy type 4. Single nucleotide polymorphisms (SNPs) in this gene have been associated with nicotine dependence. [provided by RefSeq, Nov 2009] (NCBI Entrez Gene Database, 1135)

Genes (6):
- CHRNB3 (cholinergic receptor nicotinic beta 3 subunit)
- CHRNA6 (cholinergic receptor nicotinic alpha 6 subunit)
- CHRNA2 (cholinergic receptor nicotinic alpha 2 subunit)
- CHRNB2 (cholinergic receptor nicotinic beta 2 subunit)
- CHRNA5 (cholinergic receptor nicotinic alpha 5 subunit)
- CHAT (choline O-acetyltransferase)
